# CMP-N-acetylneuraminate monooxygenase activity

Organism: Xenopus laevis
Source: Gene Ontology annotations
Aspect: molecular function
Evidence codes: IEA electronic annotation

Catalysis of the reaction: CMP-N-acetyl-beta-neuraminate + 2 Fe(II)-[cytochrome b5] + 2 H+ + O2 = CMP-N-glycoloyl-beta-neuraminate + 2 Fe(III)-[cytochrome b5] + H2O.

Genes annotated directly (1):
- cmah.L (cytidine monophospho-N-acetylneuraminic acid hydroxylase L homeolog): enables, IEA

Identifier: GO:0030338
Synonyms: CMP-N-acetylneuraminic acid hydroxylase activity
Parent terms: is a oxidoreductase activity, acting on paired donors, with incorporation or reduction of molecular oxygen, another compound as one donor, and incorporation of one atom of oxygen
